# Response of Mtb to phagocytosis

Organism: Homo sapiens
Source: Harmonizome dataset Reactome Pathways 2024
Set type: pathway
Association: protein-pathway associations from curated pathways
Measurement: association by literature curation

Genes (23):
ATP6V1H, CORO1A, CTSG, DUSP16, ENO1, GSK3A, HGS, KPNA1, KPNB1, MAPK1, MAPK3, NOS2, PGK1, RAB5A, RAB7A, RNF213, RPS27A, SFPQ, TRIM27, UBA52, UBB, UBC, VPS33B

Link: https://reactome.org/PathwayBrowser/#/R-HSA-9637690
